# hsa-miR-3682-3p

Organism: Homo sapiens
Source: Enrichr library TargetScan microRNA 2017
Set type: predicted targets of a microRNA
Resource: http://www.targetscan.org/

Genes (1951):
NDFIP1, SMARCA2, DKK2, ESRRG, KCNJ5, VPS37A, SLC34A2, HSD17B6, SLCO6A1, GCC1, CYP27B1, OGFOD1, ASB5, CFAP107, F8, DNAJC10, PRRC1, PRNP, XAF1, DDX6, RLIM, SIPA1L1, MPZL2, ONECUT2, TM2D2,
ADH7, KCNK6, DHRS11, STXBP5L, INIP, LARP6, TOP2A, LGI2, LOX, VMA21, TTC39A, RWDD4, TPM3, PGR, TTLL5, CTNNA3, SKA1, SATL1, MMRN2, GPRIN3, SLC6A2, AMMECR1, SSR3, GABARAPL1, DYRK1A,
TTC39B, PAGR1, TMEM35B, MACROD2, CAMK2N2, MAN2A1, STBD1, STMN4, CDC40, ZDHHC2, GFRA1, GALNT7, MAP10, KCNQ3, FCHSD1, TENT4B, ATP2B4, CDHR1, SGPP2, ZBED1, ZNF606, MKRN2, ZNF260, NUFIP1, TFB1M,
SPDYE1, CRISPLD1, PRTG, SLC20A2, GOLGA8B, TBC1D25, GPM6B, TRMT5, NDFIP2, NLN, DELE1, FSTL5, FNDC5, CYP2E1, CCR3, ARHGAP35, SPARC, SMYD1, DHX58, IL27, ADAMTS5, CHRNB1, MICU3, ALKBH1, NEXMIF,
NSL1, TMEM217, CNGB1, NADSYN1, ANKDD1A, ADAMDEC1, RDX, TENT5D, MBTPS2, ZNF45, KRT5, STRN3, NAALADL2, CNIH3, GDF10, RALBP1, FAM229B, BAGE2, GOLGA6B, FAXC, FBXL7, DCTN2, TOX, ATP8B4, RAB38,
ARRDC4, WDR49, BRMS1L, WARS2, CRACD, C8orf33, RPS6KA6, LYLDT1, IMPACT, PJA1, KCTD14, RHOBTB3, ZNF850, PRLR, FRMPD4, RPS10-NUDT3, STK11, HEPACAM2, PLA2G4E, SH3BP2, ANKRD36B, APOOL, UNC50, SLC44A5, OR51B5,
NCAPG, GPR65, PATL2, FXR1, SLC25A53, GASK1B, GSTM3, RAB22A, GRIK3, TRUB1, ZNF572, F13A1, COL4A4, IL33, OLIG2, PEX5, CALHM1, TOB2, MAST4, DCUN1D5, DDHD1, GOLGA8A, FUT3, CXCL12, RGS5,
ERBB3, SPCS3, HDX, C11orf58, CD180, GPATCH2, ETV3, U2SURP, N4BP2L2, EPPIN-WFDC6, IMPG2, PNPLA8, WNK3, COX18, TOMM6, RIPPLY3, ZNF793, UBE2NL, EYA4, PBRM1, ADAMTS3, ANKUB1, MUC15, FOXRED2, DENND1B,
TM6SF1, TSHZ2, SPIB, TENM1, NUS1, CYYR1, DFFA, PLBD2, HOMEZ, BID, SRP14, TNKS2, NKAIN4, TCERG1L, CCDC25, RAP1GAP2, ZNF470, ZBTB37, SPECC1L, SEC62, RNF144B, UBFD1, ZNF407, PPTC7, VXN,
PCDH7, PTPRT, VNN1, TMEM242, GABRA4, SLC38A12, IGSF3, VIPR1, SLC39A8, DNAJC5B, SHROOM2, TET2, SSH2, ZC3H11A, GOLPH3, SH3PXD2A, PDE6C, SOCS4, STK10, H2AZ2, MKI67, NCS1, TMEM201, HOPX, SCRN1,
CYP26B1, PLA2G2D, CCNYL1, ADAM9, DNAJC24, ZNF540, SULT1C4, CACNA2D3, LILRA6, TWSG1, GK5, VANGL1, SH2D2A, TSPAN9, OLFM4, CLCN5, ZC3H12C, ZNF589, DEFB132, STK38L, ANKRD17, ZNF3, SLC10A1, ALDH1L2, IGSF6,
TIMM17A, GALNT2, ZNF558, TMEM169, DNAJC27, ZSCAN31, RNASEL, ADARB1, TFEC, ZNF585B, VIRMA, STRN, LCT, HNRNPD, TTPA, MAP1LC3B2, RANBP9, PDHA2, PTAR1, CD1A, KCTD16, UBN2, CASP12, RSPO3, HSPA12A,
SH2B3, PM20D2, SLC35E2A, ZNF704, RMND5A, TFAP2B, ZNF25, BRAP, CACNA1D, UBE2E3, UPK1A, SLC29A2, SLC7A6, RCBTB1, PYROXD1, BLTP3A, KPNA4, CDC50B, PLCB4, ZNF765, PPP3CA, QSER1, RUFY3, EPC2, FLT1,
SP7, ZBTB47, USP37, MARK4, SMIM12, RND2, PTEN, NFASC, FBXO40, DBT, ERI1, FOXK2, YLPM1, BCAP29, GPR83, ZSCAN22, ADCY9, NLE1, ZEB1, CDC20B, POU2F1, RETREG1, SORL1, ZIK1, CNTNAP3,
KNCN, MIA3, SH2D1B, MAGOHB, ADAMTS8, OSBPL11, USP15, B3GALT1, PHF14, C19orf12, AP3M1, AIF1L, SEMA3C, NSD2, ATP8A1, ORC4, BDP1, GTF2H5, COMMD9, DLAT, NR3C2, FBXL2, TRIM26, ZNF772, TREML4,
ERAP1, UTP18, GDAP2, NFYB, USP24, ZNF117, OTUB2, MICOS10, FBXO47, SLC25A40, FAM156B, PHIP, KMO, HDLBP, FHDC1, ATP1A2, THAP3, RAB3GAP2, KIF21A, TBC1D30, FBLIM1, AFF2, ADAMTS1, ZBBX, YKT6,
LRRC40, MBOAT1, GGCX, SMC2, NOX5, SLCO4C1, CHST15, LRRFIP1, TM9SF4, P2RY14, CRACDL, KPRP, FHL1, SPATA31D3, F7, TMPRSS2, CACNA1C, PHYHIPL, STARD5, ARL5A, TMEM215, DHRS9, RAB3IP, PLA2G5, PPIE,
ATP8B3, NID1, WDR45B, AFF3, DCTN4, PTCH1, MLLT3, POGK, GIMAP1, NREP, MET, FAM13B, PTCHD4, CCDC14, AP3S2, AMER1, ZNF365, DOCK4, DPP8, LAMA5, KCTD7, WDR33, CADM2, F11R, JAZF1,
LINC02872, MAK16, SYNJ2BP, TMC1, MS4A14, ALKBH3, CD80, ITGA2, OCLN, PCDH11Y, ANKRD50, HAPSTR1, MAP7D3, CCDC144NL, PURA, BEST3, GNL1, SPINK7, ZNFX1, LRRC27, ANKRD33B, GATA4, OSBPL9, SAP30L, HDGF,
SIK3, GOLGA6L1, TTN, LRRC55, NNAT, NME5, IL2RG, NPHP3, PCBP1, RSAD2, EPHB4, LUZP4, GABRG1, TMC8, MKLN1, TCF21, SCN7A, PROM1, FAM3C, FAM135A, ZNF566, LAMA4, OSBP, FBN1, SLC35B4,
KANK1, LGALS8, TOX4, WDR36, SRC, CMTM6, CD209, GEN1, ARPP19, CCSAP, FAM156A, ATRX, TGFBR1, MAP4K5, CDKN1A, CALB1, FAM161A, ABCC9, SLC17A8, GYS2, ZNF853, DSG4, RNF125, API5, TMEM47,
MMAA, CNR1, SHISA7, MS4A7, KPNA1, SCARB1, CD3E, YTHDF3, MRPS25, NHLRC2, MRPL35, PHC3, C21orf91, ARHGEF38, ATP23, POLR1D, PSMF1, NXPH1, CYSLTR2, PI15, SPANXN4, ZBTB41, SMAD2, INSL6, DCAF17,
DDX46, TMEM182, ARHGAP1, LCLAT1, RIC3, FOXJ2, IQGAP2, ZNF829, FAM3A, ZNF277, LPCAT2, TPK1, GNG2, UNC5C, RANBP3, DENND4C, CLXN, GNG12, GPX5, DPP10, ZNF460, RAB9A, GABRG2, AMOT, PDK4,
SCML2, CRP, GOLGA6C, CYRIA, TKFC, ARHGAP24, FUNDC2, HDDC2, ETV6, SETD4, PANX2, OR9Q1, FAM20B, NUP50, UNC119, MCMBP, PHF20L1, SERPINB3, CBFA2T2, LDLRAD3, ST3GAL1, IGDCC4, UBE2H, CBLN4, COLEC10,
TAF1L, TNS3, IFT70A, DAPK2, RNF170, CNPY1, LRRC8B, AAK1, IL1R1, LAMP3, MPP7, NUDT3, LMAN1, BTN3A1, NIN, CHD7, TCF4, FAM171B, RIMOC1, TMEM41B, BICD1, RBMS1, SP140, LRRTM2, RIOX2,
DNAJC18, GPC6, SLC1A2, L2HGDH, ODF2L, USP6NL, SGCD, NET1, OSMR, BIRC5, APRG1, SECISBP2L, FAM114A1, IL16, DRC4, KSR2, CAST, ZNF813, EEA1, CDH6, DYNC2LI1, DENND2C, MTRF1L, PHLDA1, ZFP82,
CERKL, FHIP1A, RPS6KA3, ZNF654, TPRG1, RFESD, SLC7A1, RNASE2, ESM1, TRAPPC6B, SH2D1A, PITPNC1, PTPN23, SPTAN1, RIMS2, MAGEB1, MDFIC, CAPN6, TRIM41, SCN2A, DUXA, P4HA1, ROBO1, SSH1, MYBPC1,
DCAF4L1, TMEM245, CISD1, ZNF705D, ANKRD42, MCTP2, ASTN1, NIPA2, PDCD2, FRAS1, YTHDC1, ATXN1, PARG, CFAP97D1, INHA, PSMB9, ADAM10, ZNF518B, TRDMT1, MOB1B, SVIP, TNFSF10, SLC7A2, TET1, CACNA1A,
DCUN1D2, PTGER4, SCN2B, NUDCD3, CDH13, SENP6, BORCS5, ATAD1, ARHGAP26, ARHGEF18, TYW3, LIAT1, ZCCHC14, PRELID2, QNG1, ELMO1, RGS12, TMEM213, CRIPT, GABPA, ZYG11B, CLYBL, SLC8A1, DCP2, PIP5K1B,
AIRIM, ERCC8, TECRL, PEG10, FUT2, CFAP91, LINC02860, ADAMTSL3, KRT34, TMTC4, RASSF1, MR1, CD300E, PI4K2B, MROH6, MYEF2, CDC42EP3, GSPT1, EFL1, QTMAN, MIPOL1, KCNAB1, NAMPT, RASAL2, C1RL,
PTPN14, KIAA0040, PIPOX, ANKRD34B, NT5DC1, ENAH, UNKL, ZNF573, PAX6, UPP2, LPP, AMBN, C9orf152, CTSS, CPLANE1, BBIP1, NEDD4L, RAB27B, HTR1F, ZNF519, TDRKH, CGREF1, AMZ1, GABRB3, AP1B1,
SACK1C, GAGE1, SLC35A3, MAVS, PCDH19, SLC38A1, FRMD4A, HEYL, SRGN, SLC39A3, SEC24A, INSC, GLCE, EFNB1, ZNF347, PLS3, NEK6, CFAP61, TAPBP, SULF1, SEC22A, PPP2R3A, CFLAR, GRSF1, KIAA1671,
FAABTP, TCAIM, PLCL1, ATOSA, TIAM1, BCL11A, DDX4, GDF11, PAIP2B, FDXACB1, ZNF286A, MON2, PTPRD, BNIP3L, CAPZA1, NKAIN2, ANKRD13A, SLC18A2, DCLK1, MTARC2, CHAD, SULT1E1, OLFM1, ASRGL1, DTX3L,
HUS1, NME9, RBM47, WDHD1, ZBTB8B, CCL1, SELENOT, OLFML2A, GPR55, MRRF, TNS1, ZDHHC9, EN2, PIGN, CEP128, RGS6, ITPRID2, ATP2B1, KIF1B, SYNCRIP, MTUS2, LRBA, NCKAP1L, LMBR1, RHOT1,
AGMAT, RACGAP1, GYG2, RETSAT, DUSP19, ZBTB21, ASPH, ZNF621, ARL11, STXBP1, SLC35D1, IPPK, VGLL3, RAB3B, SH3TC2, SUSD5, SPSB4, FRYL, CCDC47, EIF4B, ATXN10, TBC1D24, THBS1, PKNOX1, TPMT,
DRC11, CAMSAP2, USP54, MGAT3, NPVF, KLHDC10, ZDHHC3, NIF3L1, RAB18, KPNA6, LIMS1, SLC14A1, SLC24A3, SLC35B3, SNN, IRF2BP2, STAM2, ZNF280D, TRPC6, HYCC2, ZBTB24, RIC8B, SYNM, BMP8B, MRPL32,
KIF21B, SPANXN3, RHEB, MYT1, SIK2, STAU2, ENTPD1, KCNK2, SNAP29, RCN1, AQP4, SUMF1, C1QBP, RRP15, NDEL1, PPP1R2, CEP20, FAM47A, RBM20, HOXA13, MYO1D, BCAS2, COL4A5, ACVR1C, VPS13C,
ITGB8, SPAG9, PTGR3, CD96, GREB1, TMEM192, RPH3A, TMEM212, BCKDHB, IKBIP, ZNF23, ENTPD7, AIRE, AGA, ATP5MC3, MTMR7, FPGT, SRP19, MRPL45, RUBCN, SEMA6A, NCBP1, CUX1, ARHGAP11A, NAP1L5,
COG6, FBXO36, AMIGO2, TOPORS, PPM1A, USP14, CALD1, LRRC75A, UQCRB, ATL1, SIRT5, AP4E1, MICAL3, KATNBL1, STON1, PTP4A1, CCL18, SNTB2, RELT, COL4A3, MASP1, FNBP1, MATCAP2, ERICH3, C8A,
AGPAT5, LPL, LPCAT1, PTPN3, TVP23C, RASGEF1A, CCSER1, FAF2, PARP9, BET1, LARS2, TCEA1, PRRT2, PTPMT1, WDR43, KDM7A, HERPUD2, TMEM237, STX6, PCDHB3, CRISPLD2, TP53RK, ZKSCAN2, MRPL30, GINS1,
FAM86B2, RNLS, NSD3, LRRC17, INPP4B, ABCD3, ERCC6L2, CYBRD1, CYRIB, FGF12, RBMS3, RBM3, CCN2, LPIN2, NOP58, TRIM27, GALNT10, USB1, CNTN2, CRHR1, SENP8, NEUROD6, PTPRB, IRS1, RPE65,
MAT1A, METTL15, SRCAP, PLSCR2, PTPRG, SOX2, CCN4, EGR1, LUZP1, FZD3, SMNDC1, SHE, ZMYM2, MICAL2, MGAT4A, RABEP1, XTBD1, SYNDIG1L, JADE2, FAT3, SPAM1, MYLK3, RAPGEF3, REEP3, NLRP3,
TACR2, HYPK, ZNF275, MCM4, PROSER2, GHR, CIMIP5, SYN2, OBSL1, SAYSD1, KHNYN, DBF4, LHFPL3, SLC40A1, SGO1, DPP4, CFAP65, SACK1D, NMT2, RLIG1, ADCY2, CCDC141, MBD2, DCUN1D4, PGBD4,
ZFP90, SRD5A3, MNS1, RUNX2, UBR2, FGF2, NSD1, ANK3, SLC2A10, FYB1, SBSPON, ITPR2, IBA57, SHISA2, RBM41, DYDC2, SLC4A4, SEPSECS, ACSL6, CD1B, HHLA1, RSL1D1, SARM1, GOLM2, BORA,
TTC9, PPP2R5A, DNAJB11, LONRF2, RNF128, FOXO1, KREMEN1, ROGDI, RASSF8, ZNF592, CACNG2, CRISP2, PGAP1, BNC2, GCSAM, CHUK, RGS2, STN1, PARVA, RALGDS, SP1, ZNF2, SSPN, SMAD9, VCPIP1,
KBTBD6, TNFRSF11B, ZMYM5, SLC30A9, ZMYM3, STXBP5, FSTL1, AKAP6, CA12, MTRNR2L3, LHX6, RAP2B, KRTAP19-8, USP8, ZNF354A, EFR3A, BTNL9, AXIN2, SCUBE3, YPEL1, FANCL, SLMAP, ERG, KIF3B, KCNMA1,
SPHKAP, USP3, APAF1, BNIP2, ZBED4, MARCHF3, KLHDC1, CLEC7A, KIAA0408, SC5D, BBS4, SP100, RAB39B, TACR1, TBC1D1, TSPAN14, VAMP3, UBL3, PTPRQ, PPAT, PLEKHB1, BAGE5, ZNF780A, KLF12, STX7,
COL19A1, VPS13A, SP140L, RIMKLA, RAB33B, DOCK8, MYCT1, MINAR1, UTRN, GCNT1, NUDT16, PDK3, NTRK2, PAPOLG, LSAMP, PBX1, EFNB2, HSH2D, ZBTB2, TVP23B, CD109, HHAT, PFKM, PLEKHB2, LCP1,
EEF2K, FREM2, PLXNA4, MRPL19, DZIP1, SPOCK1, HSPBP1, DDTL, CDC50A, TMEM40, YES1, EHBP1, MPRIP, MRPS14, POP1, FBXW2, DTD1, GLIPR1L2, TAOK1, IBSP, PIGM, CLDN16, STK24, PPP1R9A, SEZ6L,
SLC4A10, CPN2, BTBD9, EIF1AY, PDGFD, OFD1, OPTN, TMT1A, LRAT, SLC1A4, ZNF326, HELZ, EFCC1, PDE4C, IFIT2, TXLNG, ZNF596, BRD4, RNF38, CLRN1, SLC35E2B, RCHY1, COL8A2, SHISAL1, ANKLE1,
RAB10, ZNF609, PROS1, SLC2A6, ABI2, IL6ST, MTCL3, ZBTB40, MAP3K21, PIGX, HS2ST1, LRRC59, TMEM218, SPATA31D4, UBE4A, TMEM163, SLC15A2, DCLRE1A, ZNF528, ARHGAP29, CHIC1, TMPRSS13, AFF1, NXPH2, CSRP1,
CALN1, KCNC1, VSX1, PCK1, CHRNB4, ZNF552, USP20, UNC80, SNCA, DMBX1, GNAQ, RPS29, VDAC1, STAT2, CELF3, MAF, ZNF562, BAGE4, PLIN4, BTN3A2, CENPO, TIMM10B, TMED7, DLST, ZNF143,
SLC35D2, SNRNP48, TMTC3, MTDH, KBTBD8, MINDY2, MPZL3, PCDHA2, HLA-DOA, VPS41, TAF5, CSGALNACT2, ZNF555, ADD2, CNTNAP2, CDK18, MBD1, FTSJ1, MYOZ2, ZNF398, ZNF805, PDAP1, TUBB1, TRPM1, BTN3A3,
TTC39C, UGDH, SPTLC2, BTRC, NDUFC2-KCTD14, NETO1, MBNL3, PRICKLE2, KLLN, GPR158, MID2, CCDC82, TNFSF15, SEMA5A, FOXP3, USO1, VCF1, ADAMTS17, HMG20A, HS3ST1, MDH2, SAMD9, SDE2, KLHL42, OTUD7B,
ODF2, TCHHL1, AKT3, MEGF9, SLFN13, ATP11A, NDST3, BTF3L4, TAF4, AMD1, C11orf21, ANGPTL2, SRD5A1, KCTD9, PPT1, CFAP44, FAN1, FAHD1, MKNK1, KL, KBTBD12, RALGPS2, GRIN2A, FPR3, ADH4,
PCDHB4, SPZ1, BCDIN3D, MPC2, TRIM9, HACE1, PSEN1, IKZF2, ZMYND11, ABCA12, RNF40, MYO1B, RNF44, ARK2N, ERC1, ATRNL1, COX19, UCN2, DUSP28, MED29, CTPS2, TENT5A, FAM117B, WDTC1, CGGBP1,
C20orf203, CNKSR2, AGPS, PPME1, LHFPL7, BACE2, IFNLR1, ARHGEF9, SCAP, RBM22, OVOL2, IYD, ADRA1A, MAPKAPK2, MAP9, ARSD, C1orf141, SH2D4A, GRIA3, MID1, TMEM181, KATNIP, DPH5, BCL2, UBR3,
DTWD1, HNRNPA0, SUCLG2, NAA30, FBXO34, CCL21, SLC16A14, MT-TP, PHF5A, FKTN, CCNJ, RNMT, DIS3, SEMA3A, HAS3, MAGEB16, IL1RAP, CCL28, PSD3, KIF5C, CCT4, DDAH1, DSG2, LIFR, CSNK1E,
CHRDL1, RAPGEF2, CBX5, PODXL, FAM81A, OPN3, HLCS, ADCYAP1R1, STARD13, ZNF160, ARMCX2, GOLGA6D, GRM5, JMY, SYTL5, ST13, TMTC1, ZKSCAN1, ERCC6, CFAP263, MIMS1, DIAPH3, LEPROT, GSG1L, NOVA1,
TIA1, PLEKHM3, ADCY1, FAM216B, KALRN, EXPH5, AVPR1A, SENP1, SMAP1, TAF1, ZNF322, RBM15B, NTRK3, NIBAN1, PCGF5, MLLT10, SESTD1, C1orf52, ATP11C, PABPC1L2A, ST8SIA5, PARP11, PPP1R13L, GPR173, ACVR2B,
HRNR, ERBB4, DDC, TBC1D12, USP45, KLF3, H6PD, WFDC8, ASB14, CEP135, EGFL6, KLHL8, FOXJ3, LRP2BP, PCDH9, RTL6, ARPIN-AP3S2, ARHGAP10, EPHA4, NEDD9, POTEM, POC1B, HBS1L, HNRNPU, PSMB2,
LAD1, VEGFB, ZPLD1, HAPLN1, MYSM1, FAM169A, ZNF235, SNRPB2, NFAT5, ARIH2, ENPP6, CTC1, KIF3A, DCUN1D3, TC2N, ZNF701, PNMA5, ADGRE3, CYBB, EDAR, ZNF652, PARP15, CACNA1B, NKX6-2, MTRNR2L7,
ASB11, SYNPO2, BEND4, SPRED2, LRRC66, MPC1, PAPPA, PPARGC1A, SLAIN2, GCHFR, GLO1, PRDM15, SPTBN1, TIPARP, SMG7, LST1, KRTAP1-5, EVI2A, SREK1IP1, IRAK3, BBOF1, GTPBP10, CGN, SLC8A2, CFAP418,
DPH3, C5orf24, ITPRIPL2, DPY19L3, YWHAH, ZNF169, RAB28, VAPA, FBXO32, ARMCX3, ZNF500, SKAP1, PIERCE1, BEND3, SYT12, MXI1, DNALI1, C8orf34, SSUH2, SIAH3, NLRP8, ZC3HAV1, MRTFB, KIF16B, ST8SIA1,
THSD7A, TRIM66, TBCK, CD38, SEC63, CDKN2A, OPN5, WASHC4, ZNF26, RBBP5, CDCA5, SLC4A8, TLCD4, IL36G, TRMT2B, TSLIG3B, FLT3LG, ARMC1, DOP1B, PPIP5K1, UQCC6, LIN54, JMJD6, FGF9, LDAH,
AKAP5, NAIP, EIF5AL1, CHKA, AFDN, INO80, KLHL28, WDR72, CDC25A, KCND2, PPP1R3B, GOLGA6L6, SSR1, NAA38, CHRNA3, MYORG, GSTCD, PEX2, CDS1, PDLIM4, ABHD2, RNASE3, KLF14, ZNF638, NT5DC3,
FYCO1, FUT9, RAP1A, GABRB2, PABPC1L2B, FAM149B1, TCF7, PHF6, MRPL42, SEPTIN10, SMAD6, RBM17, CRYGS, IFI44L, GRP, GUCY1A1, ALDH3A2, TMEM63A, GJA5, MED31, MPHOSPH8, SCAI, SUSD4, RASSF4, CUL2,
UCP3, PRKACB, SAMD8, C4orf17, ZFYVE1, WWTR1, EVC, SRRT, SPATA19, DHFR, ETAA1, IFIT1B, FRMD6, AGO2, ULBP1, KIAA0586, AASS, RCOR3, CFAP57, EIF5B, KDM5A, PDXK, KRR1, MRAS, PEAK1,
BAIAP2, ANTXR1, SLC9A6, DNAAF8, SLC15A5, GRIA4, EML4, TMEM167A, SLC24A2, N4BP2, RTN4RL1, SLITRK3, PPP1R12B, NIPA1, KRTAP24-1, RALGAPA1, ZNF292, MIEF1, SLC38A4, MXRA7, TBL1XR1, GRIN3A, WWP2, ZNF106, TRIM52,
E2F6, MCPH1, LGI3, MTRNR2L10, ADPGK, FAM135B, PDZD2, ARTN, CNKSR3, PRUNE2, ARMCX6, ANGPT1, FKBP5, CENPN, ZNF37A, ANO5, XPO1, TEX15, SLC25A39, ZNF680, FGD6, FAM120C, XIAP, XPR1, MCM9,
MYCBP, ADAMTS9, KLC3, TRIM5, SLC2A13, PTCD3, TMOD2, BMPR1A, QKI, XKR4, NPTX2, JHY, CAMK2D, FGB, EML2, CDK16, PTGIS, LHX3, SLC6A15, DGKG, MPL, ZSCAN20, PTPRK, POLR1H, UBXN2B,
TMEM196, FABP5, SLC41A2, CNOT10, C1GALT1, GNA13, IL20RA, VMA12, FBXL12, CYP19A1, PALM2AKAP2, FLVCR1, FAM86B1, ATOH7, IQSEC1, EML5, HCN1, EIF4E3, SLA2, RERG, DFFB, ZNF155, LARGE1, MCUR1, MTRNR2L5,
UBE2N, PDS5B, CEACAM1, FAM169BP, MED21, C16orf82, JAKMIP3, STX3, SSTR1, GLIPR1L1, EAF1, AEN, FAS, GALC, PDGFC, KIF24, TTC33, ZNF286B, RNF144A, RAD54L, SLC17A5, CIT, CLCC1, GGA2, CEP55,
ADAM22, INO80D, CALU, ABCB1, KIF7, PAG1, ADGRL1, MPPE1, TET3, LYPLAL1, CALCOCO2, ANKS1A, DMGDH, SCUBE2, SHISA9, ZNF736, KCNN3, NXPE3, POSTN, USP27X, DESI1, GPM6A, ZNF213, TNPO1, EPG5,
TRPC5, TMEM214, PLEKHA1, ARL15, GORAB, STATH, THEMIS, PDPR, DLG1, GCOM1, GDAP1, CMAS, TBC1D5, HJV, FYRD1, CCL8, NDUFC2, BAGE3, RPA1, LYRM7, CCDC15, PABPC5, RALGAPA2, FEM1C, IFIT5,
COG5, PCLO, NLRC3, DNMT3B, SPTY2D1, PCBP2, PHACTR2, PRKAA1, BORCS7, FFAR3, LIMD1, GNB4, FADS1, HOOK3, DRAM2, SLC6A4, PRP4K, PRSS35, UBASH3B, THAP1, THAP2, UBE2J1, JAK1, NIFK, YPEL2,
DIAPH2, PCMTD1, MED12L, WFDC10B, G2E3, MAML3, SYT13, EIF5A2, OLFML1, MRPL50, ATMIN, C11orf87, PAAF1, ASAP3, KRI1, GPC4, TNRC6C, ZIC4, ANKRA2, CNTNAP3B, RTKN2, GOLGA6A, ZDHHC23, SHROOM4, YAF2,
UBE2W, C14orf119, PHF21A, BCAT1, GID8, ZNF780B, PLAAT5, IDE, CLEC2D, FGF13, ARGFX, MATN2, NUP43, CHP2, IGF2BP1, FSTL4, SERPINB4, OPCML, CREB5, PCDH11X, ODAPH, CIMIP6, ZNF268, SYAP1, EFR3B,
SETD7
